Organism: Arabidopsis thaliana
Source: AGRIS AtRegNet (part 3 of 5)

DAP-seq targets, PMID 27203113, continued:
QS, AT2G41410, AT5G19700, AT2G15280, AT2G19010, AT5G40320, AT1G67900, AT1G52855, AT2G19100, MSH6, AT2G44250, AAP1, AT3G20280, BEH4, AT1G22160, ARP4A, AT5G57060, AT5G41380, AT4G30820, AT2G10080, DSEL, NPQ4, AT3G15970, AT1G08210, WUS,
AT2G19150, RABA4B, AT1G28695, AT1G21651, 2-Cys Prx B, ABCI21, AT1G11670, PIN3, AT1G34150, AT5G45180, AT5G22550, HUA1, RPA, WNK9, PP2-A10, PIT1, AT1G49245, TET8, AT5G07970, AT2G19660, AT1G47606, CID7, ENDO2, AT1G23050, SIZ1,
AT4G04296, AT2G18570, SNRK2.10, AT1G68862, AMY2, THA1, AT5G47860, BOR1, FTRA1, AT3G27880, AT2G12646, CYP707A2, AT3G17350, XIK, AT5G59305, CHX25, ORC6, AT5G23665, NAC010, AT4G19570, HEN2, AT3G02250, NPY3, TRIP-1, PREP1,
AT2G10253, AT4G12340, AT1G31220, AT4G14149, AT4G29850, AT3G42220, QPT, LOG4, AT2G17525, AT2G23321, AT4G38080, AT2G31010, EIL1, AT1G13030, AT5G28570, TPR15, MIR398b, AT1G56030, AT5G04980, AT5G25640, MAPKKK19, MAC3A, AT5G60010, WRKY71, AT5G35066,
AT1G28007, AT5G26680, AT3G28153, TWD1, AT4G20080, AT5G53780, AT1G51745, BIO2, AT5G58920, AT4G09160, AT1G42480, AT5G44565, AT2G41670, AT3G11890, OPT8, AT2G45860, AT2G28400, AT2G17590, CYP702A7P, PPa4, AT3G44220, AT3G42100, U3B, SS2, BARS1,
SAUR15, AT2G09800, CML38, AT3G48120, AT1G08610, AT5G27690, TINY2, GATA15, AT3G59650, GA1, AT1G54955, BRIZ2, AT4G26542, AT3G12545, AT5G14150, PRP4, AT5G52410, AT5G42591, AT2G41470, MDH, NRPD1B, EXL3, AT4G24070, AT2G36540, AT5G41870,
AT2G41930, AT3G25640, AT5G53480, AT4G33420, AT1G17850, AFB5, AT3G24506, AT3G30703, AT1G56415, AT5G43196, GPAT3, HAOX2, AT1G11920, AT5G58820, TUB7, PP2-A12, LCR58, AT4G14805, AT1G09400, SCE1, PAKRP1, AT5G07040, AT1G48360, HEXO3, AT3G58920,
AT5G18540, AT1G14600, AT5G05720, AT1G21320, PTR3, IAA10, AT5G26250, AT1G75490, AGC2-1, AT1G42525, IBR5, AT4G17740, AXR4, AT4G10460, GAS41, AT3G22970, AT1G54355, AT5G58000, AT2G24110, PUM19, AT2G41250, AT5G53610, AT5G42740, AT4G12230, AT2G40290,
AT5G11230, AT3G12470, AT1G72700, MDHAR, AT3G29725, CYS2, YUC5, AT3G30711, NRAMP2, AT1G18265, AT5G03420, AT2G47020, NPSN13, KUP7, SDR3, AT2G05980, AT1G22700, AT5G44470, AT2G18735, AT4G39020, AT2G42365, RIN4, PUP9, ACLA-1, HHP4,
CNGC4, ATHB13, AT1G30660, AT5G11500, AT4G20006, RR22, DWA3, FBP, HDA15, AT4G31875, IOS1, PAA1, AT5G55420, AT5G10650, AT1G15010, AT4G25160, AT3G42203, AT1G18060, AT3G57250, AT5G64090, AT5G28400, AT1G47816, AT5G66940, OBF5, AT5G37930,
NAC020, AT3G58050, AT3G58470, emb1138, AT1G76580, LEA7, AT2G16180, LBD16, AT3G60245, AT1G52510, FH19, PKS2, AT5G21900, RRP4, AT1G08592, AT3G27327, AT1G22080, CYP735A2, RPS11-BETA, AT5G43745, AT5G64100, MORF6, AT5G46500, ATH13, AT2G46100,
AT4G03824, AT4G22530, AT3G05415, AT1G27880, ADPG1, AT3G42580, MAG2, AT3G03790, HSD5, AT1G32730, AT5G50900, AT4G37860, OFP10, AT5G57790, SULTR1;2, HMGB2, LPP3, ARF19, TEL1, AT2G07791, LACS9, AT1G03670, BGAL7, AT5G37760, AT2G16660,
AT2G43871, AT5G65750, ESP, UBP14, AT5G27920, ABCG10, AT1G78260, AT1G74800, ORC5, XTH2, AT4G20700, LHCA2, ASHH1, AT4G11670, AT5G37460, AT1G67820, AT4G21920, AT3G52561, ATHAL3B, AT5G38260, AT1G75717, ATL5, MIND, AT5G10750, SWI3A,
APRR2, AT5G37310, EXL4, VDD, AT5G37125, AT4G04245, AT1G08340, RPN1A, AT2G45610, AT3G56140, AT4G39110, PGA4, PP2-A2, ZIFL1, AT2G15325, BAS1, AT3G11402, NF-YA10, AT5G48780, AT2G34080, AT3G21400, AT5G01215, AT5G01260, ARPN, AT1G76610,
AT1G67050, NS1, SUE4, sks13, AT5G62865, CCR3, AT4G34280, EIF2 ALPHA, HAC2, PHB, AT2G18110, AT5G47920, AMT1;1, AT3G07450, BHLH101, ACA4, GSA2, AT4G30500, AT5G58510, AT2G10820, ACDO1, AT1G34020, AT1G20310, AT4G14905, AT1G33020,
AT1G11145, AT1G52780, AT2G13274, GLIP2, HDA05, AT1G29290, AT1G25988, AT3G07440, AT5G43570, AT5G43065, AT3G51110, AT1G72550, AT2G13630, SUVH6, AT3G24450, AT5G21950, AT3G03855, AT4G27350, AT2G16210, SIR, PSK5, AT5G15550, ATS3, SHD, AT1G06360,
AT1G10810, AT4G19452, AT5G55720, AT4G12280, AT3G54070, AT1G78860, 4CL5, AT4G32480, AT5G19095, AT1G33930, AT5G59960, RECQ4B, AT2G16310, GolS4, AT2G42450, XTH13, AT3G04360, AT3G14870, SRS3, MYBC1, AT5G01610, AT1G28100, MC4, AT3G15604, AT3G42316,
AT2G42485, EMB1075, UREG, AT1G24620, AT2G16190, RD20, GSTZ1, ADNT1, AT4G14300, MUB1, AT4G19520, AT1G69730, HB-1, UBP26, AT5G43175, AT4G08076, AT4G29100, AT4G17915, AT5G66817, AT3G08530, AT5G23027, AT5G54890, AT4G17210, GAD5, AG,
DTA2, CHX10, AT3G05670, FAB1C, AT1G14270, AT2G43470, AT3G28710, U2.3, AT2G13750, AT1G72720, IQD13, AT1G29740, VAMP727, AT3G66652, PAB2, AT1G02660, AT2G06450, RTFL12, AT1G69890, AT3G53190, PRA1.B2, NAC015, DEAR3, AT1G56320, AT4G36791,
RAPTOR1, PAF2, AT5G45530, CW7, NRT1.8, AT4G37483, AT2G31690, AT5G45520, AT3G12970, HB2, AT2G22620, AT2G43745, AT4G08140, AT1G26720, AT3G04490, PAB4, AT5G07625, TET9, AT3G01310, AT4G33565, HSP90.1, KASI, AT4G37445, AT4G14920, ABCI14,
AT1G20360, AT3G05110, AT3G55960, BG1, AT5G63350, AT3G09700, AGO3, AT3G61960, AT2G33680, SVR1, HMA2, LACS8, AT2G36370, AT1G76370, AT3G42725, AT1G62085, AT5G39220, AT2G22345, EIF3K, AT3G17450, CDPMEK, AT1G79420, AT4G28770, RPL9, AT4G08460,
AT4G28920, HCT, PGSIP7, AT5G49100, AT5G11250, AT5G44080, AT5G24070, AT5G58520, CYP78A10, EMB2369, AT3G63290, AT2G35920, AT3G04560, AT4G01985, AT4G04426, NADP-ME3, BPC2, AT5G03668, GDH1, GR-RBP2, AT4G23680, PMEI2, AT4G21903, AT3G42233, AT3G29560,
RAN4, AT5G16720, sks5, VIIIA, AT4G16920, DEL1, AT5G30380, AT4G32020, CYCD3;3, AT1G60970, AT1G78940, AT2G14010, AT1G02760, BGAL3, AT4G10630, AT1G58070, BON1, PMH1, UGT76E2, BRD4, AT1G77620, AT3G58770, AT3G15470, AT3G29032, LUH,
AT5G35020, PIRL7, ATSTE24, XLG3, AT4G26730, AT4G24380, SPPL3, TT4, MYB52, SS4, AT1G24230, AUF1, AT1G66060, AT1G43290, SCO3, SYP52, MNP, AT2G31050, AT1G19660, AT1G23850, SRS5, AT4G39280, AT5G10540, ENODL14, MUG6,
AT5G16350, NCED4, J8, PUR7, PSAL, MPB2C, AT5G50361, PFK7, ABCG13, AT1G64910, AT3G20362, ENODL16, AT4G30970, XERICO, PP2-A9, CMT1, AT1G14170, NRPB7, AT5G53930, AT2G06220, OCP3, MOS1, AT5G12880, AT5G56960, TOPII,
AT1G03365, RCA, MUM4, AT3G28940, SWEET7, AT5G37270, LSM3A, TAG1, AT4G18450, AT1G07850, AT5G26775, AT4G11940, AT3G09250, AT4G18530, IQD19, MSRA5, AT1G74360, AT3G33011, AT2G09820, AT1G06650, AT3G42796, MUG1, AT1G21380, AT5G32136, GPAT6,
AT5G02090, AUG7, AT3G20650, AT3G43170, AT3G60770, ADA2A, AT1G36395, AT1G73430, GAD2, AT1G35060, PSK3, NAC019, AT3G25221, AT2G05970, RHD2, AT2G26470, AT5G32825, AtSPO22, AT1G68845, AT3G26560, AT3G45020, AT5G17140, NAC061, SHA, CNGC15,
AT2G23300, GATA12, AT4G37950, AT2G10850, ATM1, AT3G18500, KOR2, AT2G22230, AT4G34630, AT5G67200, AT5G40060, CENP-C, AT1G12120, AT1G52210, AT2G46060, TRX5, AT1G01355, AT3G29634, AT5G59350, AT1G21400, SDG11, AT4G31420, PAPP2C, AT3G57810, AT2G36700,
AT5G11412, AT4G20220, AT3G58320, GH9B16, AT5G27890, AT5G13660, AT3G11210, CYP705A16, CPK1, AT1G29100, AT4G34950, PECT1, PDF2.1, AT3G05770, LARP6c, DRB4, TBL38, AT4G32605, AT2G01220, NAC048, MIR849, AT2G40230, AT1G04090, DNF, ZYP1a,
AT5G65880, AT5G38700, RALFL2, NADP-ME1, RAD51C, AT5G50450, AT1G16320, CLASP, DOGT1, AT4G24015, AT3G22436, RLP53, AT3G14517, FYPP1, AT5G01542, AKR4C10, AT4G10700, IND, AT1G14820, MOS11, HBI1, AT5G33370, AT1G80831, AT4G16270, AT1G63010,
UTR2, KUP9, AT3G02770, AT4G19390, AT3G12840, PIF3, AT3G18790, FUT8, AT1G33380, AT1G51310, HPL1, AT3G10440, NINJA, AT1G56150, SAG18, AT1G04140, AT2G18162, AT4G06613, AT1G80620, AT1G30282, RIC6, AT5G38550, GAD3, QWRF9, AT5G65440,
AT2G13500, AT1G20405, AT3G20350, AT5G38980, AT1G35510, NAS4, DDB2, CH1, AT5G43660, AT2G11030, AT2G05060, HSP1, FUM1, AT1G56730, MYB53, AT4G00270, AT3G16175, ARIA, GATL7, AT5G03250, AT1G47946, AT3G32904, AT2G34510, AT4G22050, AT2G29000,
AT1G62760, AT5G37550, AT1G48750, AT4G11870, MAPR3, AT3G61920, PAP28, RPA1A, AT2G20480, AT3G24690, AT4G28005, AT3G28705, TRY, NRPB2, AT4G03010, MYB2, HB22, AT3G58590, GLDP2, AT2G18860, AT3G30733, TPS10, AT2G42300, AT1G65230, LTPG2,
AT1G26320, AT1G77525, B160, NIK3, AT3G52050, APT3, AT4G05583, SUVR4, FAD8, AT2G37400, DIC2, AT1G30455, AT1G34350, EDA18, AT3G51340, MBD9, FBH3, AT5G57340, CRF6, AT3G09085, GPAT8, AT1G65990, WRKY25, AT4G06597, AT5G41401,
AT3G51580, NHD1, CRK23, CRK41, GATA5, CPK9, AT2G17000, AT1G07473, AT4G12275, AT3G57940, AT2G30710, AT4G09316, BB, AGP20, AT3G14205, CYP76C2, AT3G21460, AT3G29784, AT5G17900, AT2G27980, AT4G26990, AT3G28530, AT5G07400, AT1G36360, CDG1,
AT2G06562, AT3G28840, AT2G33890, AT2G19572, BIN4, MTHFR2, AT3G27570, TPR1, AT1G24267, AT1G03730, AS2, GS1, AT4G20820, CESA5, ABCB4, NHD2, MYB60, AT2G36950, AT4G31880, AT1G48570, ABCA10, AT2G10830, AT3G22050, AT1G14930, AT3G06530,
AT1G03140, NPC3, WAK1, AT1G20795, AT5G14130, ALMT1, AT4G14200, PP2C74, AT5G30520, AT5G34834, RPT4A, AT3G05937, ftsh3, AT1G43900, AT4G00755, PR5, AT5G13830, UBA 2, AT5G49800, ASL1, AT5G43830, AT5G61620, TPPE, AT5G01110, AT5G24350,
AT1G54520, AT1G27260, AT1G17495, AT5G14610, TPS21, CIPK19, AT1G33840, AT3G02242, AT1G63530, AT4G15970, AT3G19900, AT5G43415, CaS, AT3G05230, AMT1;2, AT5G20310, AT1G14330, BGAL5, Hsp89.1, AT5G62750, TCP-1, AT1G36960, AT2G29710, CIPK22, PPI1,
AT3G43291, WOX12, PIS2, AT1G17610, LQY1, PGM, AT3G14840, AT4G36130, GLTP2, ADS1, OPT5, NRPD2B, AT5G19940, CMT2, scpl30, AT4G19400, TBL1, BSK3, AT3G50610, AT4G26120, AT3G45210, IAA12, AT4G12690, EIF3E, AT1G05577,
GLDH, AT1G04500, AT5G15420, AT1G72800, AT2G12935, AT4G04690, AT1G15060, RPT5B, AT5G55400, CRLK2, AT3G29776, HAK5, AT3G61825, BBD1, AT3G62850, AT3G42712, AT2G43795, AT1G52360, XTH25, DJ1B, AT3G20610, AT4G19870, AT3G59695, AT3G27150, AT3G42178,
AT1G59880, PIL1, AT1G19260, AT3G02125, AT1G60060, Hsp70-2, AT3G12180, NUDT8, AT1G54920, PFA-DSP3, AT2G02795, IMPA-2, CASP4, SK18, AT4G06553, AT4G09040, AT4G23432, AT5G53940, AT1G70650, AT2G13240, AT1G05770, PAG1, AT2G14810, AT1G37120, AT1G78410,
CKX3, ROP9, COR413-PM1, AT3G07580, AT5G22280, AT1G06645, AT1G11300, AT5G03700, SCRL16, FBL17, AT5G24557, AT2G40700, AT2G13940, AT1G51410, GPRI1, AT1G76250, ELF4-L1, AT3G12020, AT4G33280, HAT2, DUF 10, AT4G05490, DHAR1, AT3G48745, SPHK1,
PSP, AT4G12545, RHL41, MYB82, ARI1, AT1G23300, CYSB, WIP5, MIOX2, AT4G29610, AT1G51130, AT5G01230, AT5G45000, OBP1, AT4G38870, AT3G43880, XRN4, AT3G30405, AT2G26920, AT5G22555, AT1G03440, AT1G17640, AT1G22200, AT2G41990, CRR28,
EIF4A1, AT4G03420, AT3G62960, NIT1, AT4G01860, AT5G35150, AT1G35516, AT1G32049, AT3G43447, AT1G41743, TCP8, GONST2, AT1G26930, AT1G04770, AT1G26100, AT1G13448, AT5G56880, AT1G15330, ARF1, AT2G39690, AT4G13580, AT3G59630, AT4G36770, XTH16, KAB1,
LOG2, BEL1, AT1G38185, RPT5A, PR5K, AT4G33040, RAP2.11, SRS2, WRKY22, EBF2, ZYP1b, AT4G22310, KCO2, emb1027, AT5G65615, RHD6, AT5G38850, AT2G30560, AT1G27850, PIP5K4, CWINV2, MAP1D, AT2G41150, ABR1, AT5G28692,
AT3G47830, AT4G06616, AT1G67760, GRF9, AT4G19860, AT2G15910, HVA22H, PHOT2, AT3G57570, AT3G49300, PLP4, AT1G57570, AT2G31335, UGT72B3, AT4G06550, AT5G35400, MES4, AT5G20880, AT2G21830, UBC11, SIEL, AT1G79520, AT2G47830, RMF, AT5G59662,
AT4G31020, FMO GS-OX4, CLT3, GSTU25, AT5G58020, SD3, KNAT2, AT3G16070, PDR2, RPS9, AT1G02150, AT5G58530, AT3G29618, AT5G24480, MSH5, MIR393a, FBS4, AT2G25910, AT4G32990, AT1G01490, AT5G38220, AT5G60050, CAX2, MAP65-7, AT2G44140,
UGT71C3, AT5G20970, AT5G25040, MTM1, AT1G16858, OXS2, CFM3B, AT3G54802, AT2G30000, EXO70H5, AT2G18940, NRAMP6, TRB1, AT2G28280, AT5G32345, AT3G06630, AT3G30847, AT2G35170, ILR1, AT1G47485, CBSX5, SAG29, ABCB23, GL2, AT4G30750,
ARA7, GSTF9, AT3G29175, AT4G02465, AT1G68940, STRS2, AT3G06750, UBP20, CRR42, AT3G09430, FRA3, PARVUS, AT3G13980, GulLO5, FRS7, AT1G07702, HDA18, AT3G33106, AT1G10990, AT4G36270, SWEET8, AT1G35535, AT1G27290, AT5G49945, OSM34,
AT2G41710, AT3G62260, AT5G25470, AT3G31425, bHLH38, AT1G36420, PLDGAMMA1, UMAMIT30, RSL2, AT5G19150, AT3G11560, AT2G13710, MBR1, AT1G70280, LHCB4.1, TCP15, AT5G11350, AT1G69110, AT4G09500, AT4G02750, CLE7, AT1G23160, AT3G52870, PHYLLO, SP1L4,
AT4G38350, JMJ18, ZTL, AT4G29780, NET2D, AT5G19640, GGT4, AT1G32890, AT5G54780, AT2G10420, AT1G65110, PLT1, NAC050, WES1, LrgB, AT5G60260, AT4G33400, AT2G17490, AT4G22545, cICDH, AT1G79020, AT3G24680, AT2G44230, DLAH, AT3G12835,
WLIM2b, JAC1, MYB80, AT1G60480, ABCI11, AT5G35940, RPS4, LAC17, emb2735, AT3G23245, BTI2, AT3G30211, AT3G30320, AT3G10860, DUF8, UGT78D3, EMB1895, AT2G32760, RFR1, AT5G15980, AT4G28840, AT3G27809, CHL-CPN10, AT4G07525, AT2G24440,
AT3G07350, AT4G00390, AT2G24205, AT1G43171, AT1G53820, AT2G03550, AT2G22400, AT4G16410, ATBETAFRUCT4, AT4G11440, AT1G49015, MLO3, AT5G44568, AT1G54200, AT1G31780, FLP, MYB21, RPF2, AT4G38405, AT1G30440, AT5G11700, AT1G36050, AT3G52270, AT1G33250, AT5G62820,
AT1G36975, AT3G48650, ARF8, AT5G47940, AT1G78780, AT5G55770, AT5G52070, AT5G17830, AT5G28937, AT2G05753, AT5G54531, AT3G30510, AT2G19803, AT4G01245, CLE11, AGP24, AT3G17780, GSNAP, PUM11, AT1G08230, AT5G19210, AT1G49840, GEX1, AT2G40500, EB1C,
AT5G35344, AT5G59950, AT2G16405, AT2G15000, SWEET13, CHX15, AT1G34500, NF-YA2, AT1G51200, AT2G46490, UKL2, AT4G34770, AT5G44572, AT3G53470, AT4G01090, ERDL6, AT2G39415, AT2G18410, TERT, AT3G07250, AT5G34965, AT4G17616, AT1G09750, AT1G64700, MSBP1,
SKS1, APP1, AT1G44820, AT5G35608, CYP705A12, AT4G07806, AT4G22485, AT3G11350, AT3G59430, LAC2, AT1G52660, AT1G59710, AT3G10770, AT5G51980, MRLK, IRX14, ARAC1, AT4G01400, AT5G62720, AT1G68526, AT2G45040, AT2G28130, DRP3A, SPPL1, AT5G12323,
AT1G26799, AT5G33075, RTFL15, bHLH121, AT2G37730, AT1G30030, CRR7, AT3G23955, AT1G19830, RPS10, AT2G47540, AT3G33058, AT3G04715, AT3G61090, AT1G34545, CDT1, AT4G39670, AVP1, TIP2;3, AT4G12750, AT1G73180, AT4G18660, AT4G24110, AT1G10380, AT4G14260,
MYB69, GA3OX1, BPEp, AT1G16022, AT3G26730, AT1G02990, ATPXG2, AT5G27170, CIPK1, AT1G67800, AT5G01030, AT3G32360, AT1G62920, AT4G00342, AT5G19880, AT1G51040, RAN-1, AT4G06692, AT1G73620, AT2G38900, TAF11b, CNGC1, AT5G62770, AT3G53820, GA3OX3,
LOV1, DER2.2, AT2G33320, AT1G09910, GLTP1, AT3G25260, AT5G24460, AT1G66173, AT3G29077, WRKY4, AT2G16365, ETFQO, RALFL10, RLM1, BG_PPAP, PRX52, AT2G17530, AT2G02490, FADA, MYB55, AT5G48640, AT1G20690, AT2G40920, AT1G47271, BUD2,
AT4G26675, GSL11, FES1, AT3G05170, AT1G07280, AT3G49190, SHN2, AT5G04480, ATYKT62, XIG, AT4G09432, AT5G38314, AT3G45450, AT1G42924, AT1G19840, AT4G26385, bZIP7, SPL5, AT1G02110, AT1G74630, AT5G28930, AT3G56770, AT3G45090, PFL, AT2G27240,
J2, AT3G53330, AT1G65760, AT2G46910, AT1G20490, AT5G37140, AT1G34080, AT5G12400, MGT6, UBA1A, GPAT4, NAC049, AT4G00585, AT1G54985, AT1G11440, AT5G62330, AT2G35840, AT3G04820, PNC2, AT3G46280, AT4G28940, AT2G27460, AT1G03960, AT3G20800, EXPA24,
AT3G27970, AT1G42410, MS3, AT3G50120, MAP65-4, AT1G12160, RHB1A, PYL6, AT1G55546, AT5G57710, AT5G02910, RTNLB3, GSO1, AT1G80800, SKIP2, AT3G51940, OZF2, AT1G68180, PUM20, AT2G42910, AT3G44840, RHS12, AT2G06830, APT2, AT3G42186,
RABH1e, GH9B14, AT1G43830, AT3G53810, LECRKA4.1, EARLI1, CHR5, KU80, AT3G23910, AT1G09730, AT5G45350, AT3G23633, HB33, EMB2729, AT5G50740, MIR398c, AT3G09990, AT1G11730, AT3G18150, AT1G10000, AT4G21660, NF-YB6, AT5G16060, AT1G29880, AT1G28140,
AT2G47390, AT2G10090, LYK5, MAPKKK13, AT3G11580, AT3G16710, AT3G17570, MIR168b, AT4G22380, AT3G22850, AT4G18080, ALD1, AT3G51150, FBH4, AT5G08695, AT2G24285, ILL2, AT1G47370, KTI1, AT5G37910, GAMMA CA1, ZPR3, NAF1, AT1G05675, AT2G43800,
AT1G77730, AT5G46390, AT3G04480, AT2G41790, AT1G78830, AT1G78190, AT1G29450, AT1G52200, AT3G53680, AT5G28010, IPT3, ABCB21, KRP6, AT5G42635, HR2, AT3G43146, TIM17-1, AT4G29920, CYCD5;1, AT1G50970, GPAT5, AT5G39024, SUS3, AT5G66240, AT1G09490,
FOLK, NQR, AT1G33100, AT3G54100, AT4G23740, AT1G37036, PIL2, AT4G23493, ESR1, AT3G07540, FTIP1, TRM10, PHS1, AT3G62280, HXK2, MGE1, AT2G37585, AT5G01732, AT5G41970, HEC3, AT4G00940, BSK11, CBL, UGP2, AT3G11773,
MYB116, ARPC3, AT3G52003, AT1G77330, NGA1, AT5G67540, AT4G09440, AT1G18420, AT5G23110, AT1G30590, AT1G36320, AT1G74840, AT5G47550, WSD1, AT1G27671, LPA2, MSR2, AT5G15022, AT5G15500, AT5G36930, AT3G29240, AT5G27895, AT3G58670, AT1G49940, GCP1,
AT3G60760, ACL, AT2G04570, AT3G09505, AT5G26262, AGP16, AT3G30213, AT1G53440, CARB, AT1G56630, ABCC3, TCH3, AT4G27852, POB1, ARP, AT4G22830, AT1G79510, FEI2, AT4G01380, AT5G05420, ASP4, AT1G49380, ATE2F2, MOD1, PIP5K9,
AT1G21090, AT3G27640, AT5G38960, FIM1, AT3G52120, AT2G48075, CRK34, LACS6, AT5G41761, AT4G18260, UGT76E1, AT5G42370, AT5G64420, AT3G25470, AT5G37650, PGL2, AT3G07950, AT2G42290, AT1G36280, AT4G17520, AT1G62490, emb2458, SEC8, AT4G26880, HVA22E,
AT5G57391, AT2G42960, PDF1.4, AT5G07490, AT3G44080, CYP71B34, SPL3, SPS1, AT3G05050, AT1G26771, AT3G09830, AT2G18420, HMG, AT2G38240, AT3G15530, WRKY72, TO2, AT1G77830, AT4G08580, AT4G23470, AVA-P2, AT4G25980, AT1G53350, AT5G20290, AT4G37180,
AT1G52810, NF-YA6, AT1G27420, OLEO4, ARD4, AT4G20210, RUS5, AAO2, AT1G27750, AT2G04042, AT3G11060, FMO1, AT1G19600, AT5G62627, TAP46, AT3G09440, AT3G33201, XIH, AT1G77290, GDC1, MEE44, AT4G04410, AT2G16881, AT1G04570, AT3G46600,
MC3, CAX4, AT4G29200, CUL1, AT2G05470, AT1G67856, AT1G75880, AT2G34890, SLK2, MCT1, ABCB14, M17, IMS2, BIP1, AT1G30690, AT5G29807, GEA6, CB5-B, AT5G28605, AT5G24170, AT4G34560, TBL27, AT5G63440, AT1G59453, NET1B,
AT4G35810, AT3G18230, AT5G49420, AT3G27330, EMB2759, AT5G42930, AT3G01202, AT1G69420, scpl6, AT2G04590, PTAC12, AT1G70390, Tic20-I, CAM7, ATSRL1, RPD1, AT1G20790, MYB56, AT5G65370, AT1G01240, DA1, APRL6, AT4G25940, AT2G45750, HB26,
AGL62, RIP4, AT1G26450, AT3G59660, AT5G50910, AT5G07685, AT5G61590, AT3G33166, AT2G27850, ARF2, AT5G23700, AT5G33420, AtMT4b, RNR1, AT2G13665, AT5G36904, AT5G55040, AT5G28940, SYN4, AT3G14860, AT1G70270, APY2, AT4G02620, AT1G15190, AT2G40450,
AT5G19070, NAC067, HB-7, IGMT2, AT4G28140, AT3G57840, AT1G09520, ICK5, HSFB3, RFC1, AT5G10560, AT1G13380, MYB112, AT3G01322, MAN7, WNK1, AT1G16660, ECHID, AGL95, AUX1, ABCG32, AT1G60380, AT4G16935, AT5G20736, AFB3,
CLE5, AT3G26610, AT1G26470, CES, AT4G39830, AT5G25210, PRIN2, AT3G56220, PDCB4, SWEET17, AT4G14020, AT4G08602, AT4G24590, AT5G65490, AT2G32788, AT4G34450, AT1G28323, SCRL3, ACA9, HINT4, AT5G04350, XTH14, AT2G05171, AT3G46260, AT1G07030,
AT2G41890, AT2G14430, AT4G28930, ABCA4, AT3G49800, AT5G04880, AT5G42860, AT2G46662, RTM1, BPC1, GALS1, BRI1, AT2G01810, AT5G58620, AT5G59240, AT1G47350, AT5G40490, AT4G29270, ATR, NIT4, AT1G23200, AT1G70770, ORC4, ATPMEPCRB, AT1G19690,
AT5G66780, AT3G33112, ERF13, AT2G29210, TRFL7, BGLU17, AT5G02240, AT3G18420, DMP1, AT2G05801, AT5G22820, TBL32, AT1G54550, LSMT-L, AT4G26470, AT1G15410, AT4G24420, ERD2B, AT5G39080, AT2G21960, VSP2, PATL2, SAHH2, AT1G62240, AT1G24792,
AT3G20557, AT1G53100, AT1G28080, AtMYB103, UBA2A, AT3G59570, HMT3, HAP6, PTF1, AT1G66100, SVL5, AT1G60320, AT1G10490, AT3G33157, AT4G25610, IREG3, NLM1, AT3G02190, AT4G08790, RL4, AT5G43066, AT2G45530, AT3G42710, KNAT5, AT3G07790,
CYCD1;1, AT4G04760, AT3G44160, AT5G22840, AT1G28400, AT4G03728, AT2G25350, AT5G17970, AT1G61180, AT5G39365, PEX5, EXO70D2, AT4G19780, TIM17-3, AT5G27760, SYP41, AT4G17585, XND1, AT1G14890, AT5G50801, CPI1, AT5G33406, AT3G22750, AT5G02021, AT1G62270,
AT1G06550, VND1, AT3G29095, GSL09, ELF8, AT4G28900, AT5G26690, AT5G02244, AT2G04470, DHNAT1, SAUR9, AT3G10210, BGLU46, CYP59, AT4G27654, AT2G10760, AT1G35186, AT5G07020, AT3G42935, AT3G56300, OMTF3, AT3G55570, AT1G41893, RPS17, AT2G13175,
TBL45, AT4G05633, MIR319b, AT1G66250, AT3G26235, AT2G32000, AT1G04430, PYR1, AT2G20460, PR-1-LIKE, AT1G06030, AT3G25810, BPG2, CAMBP25, AT4G00780, CDPK19, TTR1, PPa3, AT4G26020, AT1G03610, AT3G57060, FLN1, AT4G31960, AT4G13710, AT3G48080,
AT3G28350, USP, AT3G25727, PMSR2, AT2G35612, PSBR, AT2G34330, SKD1, RPN13, AT1G65642, AT5G28888, AT3G47610, SUT4, AT5G41320, AT4G33150, AT1G03580, ATCES1, AT1G36730, AT3G21650, AT2G03955, AT1G13970, MEKK1, AT1G09550, ABCC8, AT1G44510,
AT4G31280, AT5G17540, AT1G67790, AT3G08490, AT3G04700, SURF1, AT3G61500, AT3G21900, AT3G55390, AT5G07675, NCS1, CHR24, MPK5, AT4G16240, AT1G73650, AT3G30110, AT5G06165, VTI13, FP3, VIP2, AT1G48230, AT5G11000, AT3G45840, AT4G04460, AT1G51172,
AT1G78400, AT5G59020, AT1G42700, GTL1, SYP43, AT1G36770, BGAL4, AT5G44090, DEK1, BIN2, AT3G14260, AT1G36305, AT3G02500, AT4G07320, PAD2, AT3G27027, AT1G62110, AT1G17500, AT4G31985, AT5G39980, AT3G17770, EPC1, SCL8, AT4G19633, AT3G33570,
AT3G30380, AT1G26850, AT5G56310, AT5G25102, AT1G41850, PYM, AT3G26040, AT5G08060, AT4G04692, AT3G57630, AT1G73440, AT4G29735, OEP80, AT2G04930, RING1B, AT3G52055, AT4G27220, AT1G13050, AT5G55896, AT3G43310, ABCC14, AT2G07240, OPR1, AT1G50920, AT1G45244,
AT5G64170, AT2G21380, AT4G06694, AT1G76800, JAZ6, AT5G01881, AT5G57035, AT4G24970, AT1G27190, AT3G10350, SNI1, CYP71B21, XW6, DREB26, AT3G09010, DIN9, AT4G05095, TRM9, PDK1, AT1G07450, AT3G09915, GCP4, CYP97A3, BGLU27, AT1G13630,
KLCR2, GCL1, AT1G11170, LHCB3, AT5G19950, AT2G16410, AT5G58030, PLL4, MEE38, AT4G01490, AT4G07825, AT1G11690, POP1, AT5G53451, MUG8, PDK, RWA2, LHT7, ABCG23, RAP, AT4G00238, AT3G25597, AT1G30757, AT3G48298, LCR76,
FD1, AT1G01130, AT1G22190, AT2G28870, AT1G31935, EMB2799, AT2G39130, AT1G62730, NPU, AT5G08460, HTA8, AT5G18470, AT3G17890, AT2G31945, MOR1, ZFP10, STOMAGEN, AT1G17130, AT5G62780, OPT6, AT2G20950, AT2G03110, AT4G11642, TAAC, NUDX26,
PTR1, IDL2, Fes1A, AT2G36402, GLC, AT4G02300, AT4G03380, AT1G44120, ASL9, AT3G43230, GRF4, AT1G75620, IRX15-L, AT2G03640, AT1G34280, AT3G12143, AT1G14205, MIA40, POLH, AT5G17440, LCR28, AT5G06278, CRB, AT3G57340, RLP9,
PAP26, CHX11, AT4G07666, AT5G39540, AT3G21390, AT5G47700, AT3G44190, AT3G24180, AT1G52960, AT2G28710, AT3G17100, AT5G28220, AT3G51070, SMT1, AT1G55390, AT1G23880, AT4G33720, AT1G14670, AT2G42700, PDE337, AT1G42130, AT4G04420, AT5G37450, NAC060, AT2G15555,
AT3G30150, AT2G03410, PIFI, AT1G10020, AT4G24930, SPA2, AT5G41420, AT1G74300, SLY1, CYP86A2, AT3G25014, AT1G10580, AT4G10820, AT5G59760, AT1G11055, TRP1, GLOX1, A/N-InvB, AP3, AT3G58877, AT3G42155, AT5G01140, GAE3, AT1G30090, PLP9,
CLV1, AT5G54040, AT1G72270, AT1G21370, KLCR3, AT5G18160, AT1G71950, AT1G05430, AT2G38646, CYP81F3, AT2G42920, SUVH7, AT1G52000, RKF1, AT3G52260, HA8, PI4K GAMMA 7, AT3G60960, AT5G63000, AT4G08630, BAT1, AT4G13540, NAC023, ATCSLB05, AIL6,
AT1G11800, AT1G48640, AT3G32135, GATL6, AT3G17225, AT4G30170, AT1G64385, AT1G19460, CAK4, AT4G24810, AT5G03660, RLP31, LSH8, AT4G03912, AT5G41060, MGL, AT1G11820, AT3G60920, HTR11, SULTR3;1, AT1G22930, MYB23, AT5G33050, MKK7, AT3G57020,
AT1G27930, HA3, AT4G09450, AT5G04690, AT4G36960, AT4G21323, AO1, AT4G15030, CHX19, AT1G79600, AT5G51250, AT5G06800, AT2G07180, LHCB2.2, AT5G51930, BGAL8, REF4, AT5G40405, AT3G07670, AT5G55560, AT3G13260, AT1G26620, AT1G27990, AT1G79740, ADS4,
AT2G14220, MYB36, PLS, HB16, UBC10, FRO3, AT4G16140, AT3G29635, AT5G63145, AT2G28920, AT5G12420, AT2G29780, AT1G33190, VIP5, AT2G39210, Tudor2, AT5G56350, AT5G58980, CYP81D11, AT1G54730, SUP, AT2G45315, KUP10, AT1G36940, RBK2,
ABCG12, LHW, CSLB06, NUP155, AHL19, AT3G16330, AT2G13469, AT5G47430, Pol{lambda}, AT3G15940, AT4G36850, AT3G07810, PAI3, AT5G09780, FRS1, NUDX14, AT2G38600, AT2G04540, AT3G15600, DMP2, LON2, AT2G47850, GTR1, HEMC, AT1G47390,
AT1G04790, AT2G06985, AT3G43750, AT5G33175, AT5G59250, THO7, CYP82G1, AT2G32490, BGLU22, AT3G61560, ATH9, ALA2, CYP71B29, ENGase85A, RALFL8, AT4G08455, AT3G45070, AT2G39790, AT3G26800, AT1G40101, AT5G65380, CYP705A17P, SPI, OPT3, MYB305,
AT5G49870, AT5G38000, AT1G10140, AT2G22795, AT1G02180, ADR1, AT2G26790, bZIP6, SECE1, AT4G36790, AT1G44990, EMB2763, AT3G43864, HAP13, AT5G43120, BGAL16, AT4G03695, AT4G14695, AT4G15475, CDI, AT5G61140, ATAF2, STS, PMR5, AT5G55860,
ty2, AT1G26160, AT1G14780, AT1G04280, AT3G50665, TT12, AT5G23920, AT1G73340, AT5G05070, SKOR, TL29, AT1G77460, AT1G75600, AT2G19220, ZFP8, AT4G06528, AT5G28740, AT3G10330, AT5G28415, AT3G52510, DEL3, AT1G75000, AT2G39240, AT2G25500, AT1G18773,
AT2G11930, AT5G19960, UMAMIT40, AT1G63850, MIR169g, AT3G03890, AT4G36090, AT1G62030, TCP3, DPMS3, AT4G15120, AT2G30740, AT4G06637, AT1G64620, AT3G61410, AT1G04290, AT1G57565, AT3G15780, ERL2, AT2G41550, AT1G03640, AT3G10439, AT3G45470, AT3G47180, SEH,
AT1G49110, AT3G60328, AT5G09300, AT3G61820, AT5G56990, UNE1, AT3G60110, AT2G23148, AT3G52640, AT1G74457, AT2G06166, AT5G25630, NRT1.5, AT1G64450, AT3G16850, AT1G72340, AT4G10290, ATR1, PHYD, WRKY42, bZIP2, EM1, AT3G26445, PUB24, SYP112,
EXO70H7, RIC10, AT3G26490, AT1G03910, AT3G12440, AT3G06410, AT1G20730, AT3G05835, AT4G37705, AT1G30190, AT5G19130, AT3G43090, CSA1, AT5G67170, AT5G50990, AT1G63100, AT2G44240, KEA4, ATKDSA2, SPPL2, AT2G13690, AT3G12900, AT5G22150, AT5G39473, APG8A,
AT4G19150, DEG3, TPS04, SAP, APO1, FACT, CDKB2;1, iqd33, SWI2, AT5G25305, VEL1, EER4, AT5G67390, AT3G60860, AGP18, MYB3, AT2G20362, GDU2, WAVH2, AT4G20320, ABCI8, AT2G11880, AT3G52520, AT3G50420, AT1G03990,
DiT2.2, AT3G23740, HB-8, GH9C2, AT1G32810, PUX3, XTH9, AT1G43715, AT3G28490, AT3G27240, AT4G25740, UBC25, ZW2, ABCC1, AT3G15518, GLT1, PUP6, AT3G29220, MCM6, AT5G04830, AT1G10980, BBX13, AT2G43200, AT5G22610, AT1G58460,
CLA1, AT1G78030, AT4G30650, AT2G06875, CYSD2, AT1G13550, AT3G19680, CKX7, AT1G29195, BGLU1, AT2G07160, AT1G34770, AT1G55045, MLO8, AT4G23215, AT5G10278, DML2, AT2G44500, AT1G76280, AT1G60990, CIPK12, AT1G05280, AT3G61290, AT2G17920, AT3G53490,
GH9B17, SIP2, KCO3, ALY4, MORF1, BCAT7, AT1G16360, AT3G07890, PHYE, FTSZ2-1, AT2G18920, SQP1, AT1G15370, AT1G66630, ARF9, AT5G01350, AT4G18440, AT1G68735, AT2G05642, AT3G43675, AT1G37180, AT1G58643, MGD2, UBC9, AT4G32870,
AT1G75800, AT1G75990, cPT5, AT3G43572, MAP65-5, ABCD1, AT4G22810, AT5G02940, TED3, AT2G47440, DDB1B, AT1G32530, AT3G26747, AP2, AT2G31005, FHIT, AT3G06840, AT5G18633, CRK15, AT5G37870, LPP4, DOF2.4, SLAH2, PAP13, RWP1,
GIL1, AT4G34790, AT1G76050, PFK1, ELF5A-1, AT1G45000, AT2G36916, AT1G35375, AT3G07510, AT5G20165, TRM27, GPX7, GolS10, AT1G50130, AT5G65740, SR34b, AT3G61840, AT1G01150, AT4G34290, AT1G06980, AT1G50020, AT2G16750, AT4G33960, GAF1, AT2G21195,
AT5G14410, TSC10B, AT1G79990, AT1G30845, EXPA17, GK-1, AT5G17470, AT4G31190, AT1G64250, MYB107, UBP27, NRPC1, AT3G30737, RAD23A, AT1G73970, AT3G33163, SDH3-1, AT2G12500, AT5G38690, AT5G16550, AT4G27590, ILA, CNX5, PAD1, AT1G66900,
AT5G18430, AT1G54880, FPF1, AT5G46980, AT4G36000, AT3G05727, PP2-A7, AT3G43684, AAP4, HEB1, AT2G42330, AT4G06477, MYB0, AT5G46890, AT4G31140, AT3G42438, OMT1, AT2G16592, GPAT7, AT4G09830, AT1G22800, TRM28, AT5G44973, RBP-DR1, CBSX6

Transcription factor: SPL9 (AT2G42200)
